renal cysts and diabetes syndrome
Rattus norvegicus, Rat Genome Database disease ontology annotations

A maturity-onset diabetes of the young characterized by abnormal renal development resuting in non-diabetic kidney disease and diabetes that has material basis in mutation in the HNF1B gene on chromosome 17q12.

Identifier: DOID:0111101
Synonyms: ADTKD3; atypical familial juvenile hyperuricemic nephropathy; atypical FJHN; CAKUT WITH DIABETES; CONGENITAL ANOMALIES OF THE KIDNEY AND URINARY TRACT WITH DIABETES; familial hypoplastic glomerulocystic kidney
Parent terms: is a maturity-onset diabetes of the young; is a autosomal dominant tubulointerstitial kidney disease; is a cystic kidney disease; is a central nervous system disease
Evidence codes: ISO sequence orthology

Genes annotated directly (5):
- Gata4 (GATA binding protein 4): ISO from ClinVar PMID:25741868
- Hnf1b (HNF1 homeobox B): ISO from CTD; ISO from OMIM; ISO from ClinVar PMID:10484768
- Park7 (Parkinsonism associated deglycase): ISO from ClinVar PMID:12891685
- Pax2 (paired box 2): ISO from ClinVar PMID:27657687
- Prkag2 (protein kinase AMP-activated non-catalytic subunit gamma 2): ISO from ClinVar PMID:23778007
